Relations of Homo sapiens RFPL1 in curated interaction databases, through Pathway Commons

RFPL1 interacts with CCT2 (BioGRID) [PMID 33961781]; CCT6B (BioGRID) [PMID 33961781]; CCT7 (BioGRID) [PMID 33961781]; RFPL3 (IntAct/BioGRID) [PMID 26186194, 28514442, 33961781].